neurodevelopmental disorder with hypotonia and speech delay, with or without seizures
Homo sapiens, GenCC gene-disease validity submissions

Identifier: MONDO:0957541

Genes (1):
- EIF4A2 (eukaryotic translation initiation factor 4A2): limited (autosomal recessive, Ambry Genetics); strong (autosomal dominant, Ambry Genetics); moderate (autosomal dominant, G2P) PMID:36528028; limited (autosomal recessive, G2P) PMID:36528028; 1 more
